Organism: Homo sapiens
Source: miRecords validated targets

Validated targets (1):
- APP (amyloid beta precursor protein): PMID 18684319

microRNA: hsa-miR-520c-3p
